[protein-PII] uridylyltransferase activity
Escherichia coli K-12, Gene Ontology annotations

Catalysis of the reaction: UTP + (protein-PII) = diphosphate + uridylyl-(protein-PII).

Identifier: GO:0008773
Synonyms: UTP:[protein-PII] uridylyltransferase activity
Parent terms: is a uridylyltransferase activity; is a catalytic activity, acting on a protein
Aspect: molecular function
Evidence codes: IBA biological aspect of ancestor; IDA direct assay; IEA electronic annotation; IMP mutant phenotype

Genes annotated directly (1):
- glnD (protein-PII uridylyltransferase/uridylyl-removing enzyme): enables, IMP PMID:26660; IDA PMID:6130097; IDA PMID:8843440; IDA PMID:9737855; 2 more
